Organism: Homo sapiens
Source: HGNC gene groups

Members (7):
MYLK4, MYLK3, MYLK, MYLK2, OBSCN, TTN, SPEG

Gene group: Myosin light chain kinase family (MYLK)
References: PMID:11096123, PMID:15185077, PMID:21416260.
Identifier: HGNC group 1668
Parent terms: subgroup of CAMK kinase families
